GO term: oxidoreductase activity, acting on the CH-OH group of donors, oxygen as acceptor
Species: Bos taurus
Database: Gene Ontology annotations
Description: Catalysis of an oxidation-reduction (redox) reaction in which a CH-OH group acts as a hydrogen or electron donor and reduces an oxygen molecule.
Identifier: GO:0016899
Parent terms: is a oxidoreductase activity, acting on CH-OH group of donors
Child terms with annotated genes: D-arabinono-1,4-lactone oxidase activity (1); (S)-2-hydroxy-acid oxidase activity (2); long-chain-alcohol oxidase activity (1); L-gulonolactone oxidase activity (1)
Aspect: molecular function
Evidence codes: IEA electronic annotation

Genes annotated directly (1):
- GULO (gulonolactone (L-) oxidase): enables, IEA

Further genes annotated to more specific terms (3):
- HAO1 (hydroxyacid oxidase 1)
- HAO2 (hydroxyacid oxidase 2)
- ALDH3A2 (aldehyde dehydrogenase 3 family member A2)
